Organism: Homo sapiens
Source: GenCC gene-disease validity submissions

Genes (1):
- TNXB (tenascin XB): strong (autosomal recessive, Genomics England PanelApp); definitive (autosomal recessive, Illumina) PMID:11925569 PMID:26799614; strong (autosomal recessive, Labcorp Genetics (formerly Invitae)) PMID:112276 PMID:114804; supportive (autosomal recessive, Orphanet) PMID:11642233; 1 more

Disease: Ehlers-Danlos syndrome due to tenascin-X deficiency
Identifier: MONDO:0011670
